Disease: Decompensated cirrhosis of liver
Species: Homo sapiens
Database: DisGeNET, all sources
UMLS: C1619727
Class: Disease or Syndrome

Score 0.1 to 0.3 (1):
ALB

Score below 0.1, mostly text-mined (51):
CRP, CSF3, CST3, GPT, LGALS3BP, SLC25A1, TNF, GOLM1, AGRP, AHR, ANGPT2, MAPK14, CSF2, DCC, DLAT, ENG, FABP4, FABP1, FABP2, GH1, TLX2, ICAM1, IFNA1, IFNA13, IL1A,
IL1B, IL6, CXCL8, IL10, KRT18, LAMC2, LBP, LCN2, LGALS3, NAGLU, PAEP, RARRES2, SCN7A, CCL4, SELL, SIGLEC1, TLR4, VWF, ARTN, CD163, HAVCR1, NBAS, RETN, NOD2, SMIM10L2A,
SMIM10L2B
